Organism: Mus musculus
Source: miEAA, GO Annotations indirect mature

microRNAs (36):
mmu-miR-105 mmu-miR-1192 mmu-miR-1249-3p mmu-miR-129-5p mmu-miR-136-5p mmu-miR-149-5p mmu-miR-190a-5p mmu-miR-19b-3p mmu-miR-203-5p mmu-miR-208a-3p mmu-miR-208b-3p mmu-miR-212-5p mmu-miR-223-3p mmu-miR-26a-5p mmu-miR-291b-3p mmu-miR-3067-5p mmu-miR-3110-5p mmu-miR-324-3p mmu-miR-329-3p mmu-miR-340-5p mmu-miR-3572-3p mmu-miR-362-3p mmu-miR-425-5p mmu-miR-466f-3p mmu-miR-466i-3p
mmu-miR-466q mmu-miR-467f mmu-miR-471-3p mmu-miR-488-3p mmu-miR-495-3p mmu-miR-499-5p mmu-miR-5101 mmu-miR-5125 mmu-miR-669m-3p mmu-miR-694 mmu-miR-9-5p

microRNA set: righting reflex (GO:0060013)
